GO term: metanephric mesenchyme morphogenesis
Species: Gallus gallus
Database: Gene Ontology annotations
Description: The process in which the anatomical structures of a metanephric mesenchymal tissue are generated and organized. Metanephric mesenchyme is the tissue made up of loosely connected mesenchymal cells in the metanephros.
Identifier: GO:0072133
Parent terms: is a kidney mesenchyme morphogenesis; part of metanephric mesenchyme development
Child terms with annotated genes: metanephric cap morphogenesis (1)
Aspect: biological process
Evidence codes: IEA electronic annotation

Genes annotated directly (2):
- BMP7 (bone morphogenetic protein 7): involved in, IEA
- OSR1 (odd-skipped related transciption factor 1): involved in, IEA
